Relations of Saccharomyces cerevisiae SLF1 in curated interaction databases, through Pathway Commons

SLF1 interacts with ACP1 (BioGRID) [PMID 22271760]; ADH6 (BioGRID) [PMID 22271760]; ALG14 (BioGRID) [PMID 22271760]; ARF1 (BioGRID) [PMID 22271760]; BUD23 (BioGRID) [PMID 22271760]; CCR4 (BioGRID) [PMID 29158339]; CCT3 (IntAct) [PMID 19536198]; CCT8 (IntAct) [PMID 19536198]; CDC21 (BioGRID) [PMID 22271760]; CMD1 (BioGRID) [PMID 22271760]; COA4 (BioGRID) [PMID 22271760]; COG2 (BioGRID) [PMID 22271760]; COX14 (BioGRID) [PMID 22271760]; COX15 (BioGRID) [PMID 22271760]; CPT1 (BioGRID) [PMID 22271760]; DAD1 (BioGRID) [PMID 22271760]; DEF1 (IntAct/BioGRID) [PMID 18467557, 22615397]; DPM1 (BioGRID) [PMID 22271760]; EMC3 (BioGRID) [PMID 22271760]; EMC4 (BioGRID) [PMID 22271760]; EMG1 (BioGRID) [PMID 22271760]; ERG28 (BioGRID) [PMID 22271760]; ESS1 (BioGRID) [PMID 22271760]; FMC1 (BioGRID) [PMID 22271760]; FPR1 (BioGRID) [PMID 22271760].
SLF1 interacts with GET4 (BioGRID) [PMID 22271760]; GON7 (BioGRID) [PMID 22271760]; IMP3 (BioGRID) [PMID 22271760]; KXD1 (BioGRID) [PMID 22271760]; LNP1 (BioGRID) [PMID 22271760]; LSM1 (BioGRID) [PMID 22271760, 23222640]; LSM3 (BioGRID) [PMID 22271760]; LSM4 (BioGRID) [PMID 22271760]; LSM5 (BioGRID) [PMID 22271760]; MIC10 (BioGRID) [PMID 22271760]; MIC12 (BioGRID) [PMID 22271760]; MLC1 (BioGRID) [PMID 22271760]; MPC1 (BioGRID) [PMID 22271760]; MRPL32 (BioGRID) [PMID 22271760]; MRPL33 (BioGRID) [PMID 22271760]; MRPL37 (BioGRID) [PMID 22271760]; MRPL39 (BioGRID) [PMID 22271760]; MRPL44 (BioGRID) [PMID 22271760]; MRPL50 (BioGRID) [PMID 22271760]; MRPL9 (BioGRID) [PMID 22271760]; MRPS12 (BioGRID) [PMID 22271760]; NAB2 (BioGRID) [PMID 19840948]; NAT2 (BioGRID) [PMID 22271760]; NIP7 (BioGRID) [PMID 22271760]; NOP10 (BioGRID) [PMID 22271760].
SLF1 interacts with NPC2 (BioGRID) [PMID 22271760]; NSG2 (BioGRID) [PMID 22271760]; OCA2 (BioGRID) [PMID 22271760]; PAB1 (IntAct/BioGRID) [PMID 16429126, 22836166, 24838188, 25569619]; PAM16 (BioGRID) [PMID 22271760]; PER1 (BioGRID) [PMID 22271760]; PEX2 (BioGRID) [PMID 22271760]; PGA3 (BioGRID) [PMID 22271760]; PLP2 (BioGRID) [PMID 22271760]; RAD2 (BioGRID) [PMID 22271760]; RBL2 (BioGRID) [PMID 22271760]; RER1 (BioGRID) [PMID 22271760]; RFC3 (BioGRID) [PMID 22271760]; RPL18A (BioGRID) [PMID 22271760]; RPL23A (BioGRID) [PMID 22271760]; RPL27A (BioGRID) [PMID 22271760]; RPL28 (BioGRID) [PMID 22271760]; RPL29 (BioGRID) [PMID 22271760]; RPL30 (BioGRID) [PMID 22271760]; RPL35A (BioGRID) [PMID 22271760, 25569619]; RPL36A (BioGRID) [PMID 22271760]; RPL37A (BioGRID) [PMID 22271760]; RPL38 (BioGRID) [PMID 22271760]; RPL5 (BioGRID) [PMID 22271760]; RPL7A (BioGRID) [PMID 22271760].
SLF1 interacts with RPS17A (BioGRID) [PMID 22271760]; RPS17B (BioGRID) [PMID 22271760]; RPS20 (BioGRID) [PMID 22271760]; RPS3 (BioGRID) [PMID 25569619]; RRP36 (IntAct) [PMID 16554755]; SAP30 (BioGRID) [PMID 22271760]; SEC13 (BioGRID) [PMID 22271760]; SEC62 (BioGRID) [PMID 22271760]; SEM1 (BioGRID) [PMID 22271760]; SEN2 (BioGRID) [PMID 22271760]; SKP1 (BioGRID) [PMID 22271760]; SML1 (BioGRID) [PMID 22271760]; SNU13 (BioGRID) [PMID 22271760]; SPC25 (BioGRID) [PMID 22271760]; SRP14 (BioGRID) [PMID 22271760]; SSA2 (IntAct) [PMID 19536198]; STF1 (BioGRID) [PMID 22271760]; TAF13 (BioGRID) [PMID 22271760]; TAF9 (BioGRID) [PMID 22271760]; TAN1 (BioGRID) [PMID 22271760]; TIF1 (IntAct/BioGRID) [PMID 16554755, 22271760]; TMA7 (BioGRID) [PMID 22271760]; TRR2 (BioGRID) [PMID 22271760]; URM1 (BioGRID) [PMID 22271760]; VPS51 (BioGRID) [PMID 22271760].
SLF1 interacts with YKT6 (BioGRID) [PMID 22271760].